# SMAD3 (SMAD family member 3)

Organism: Homo sapiens
Source: ChEA3 tissue library, other lower GI
Content: genes co-expressed with the factor in samples of this tissue

Co-expressed genes (300):
FYCO1, EVC, CD44, TRAM2, MTCL2, THBS2, ZMIZ1, ATP8B2, EPAS1, MYH9, PTGFRN, SH3PXD2A, CTDSP2, C14orf132, ZDHHC7, PARVA, SNX19, PXDN, NDST1, TMEM43, COL6A3, LRP1, LAMC1, ARHGEF7, CASC3,
KIRREL1, SNX33, MGAT5, QRICH1, ARCN1, KLF7, MEF2D, KDM2A, PRKCA, MARF1, S1PR3, TP53INP2, GRB10, BCL9L, ZBTB4, PHF12, LOXL2, PHF21A, MMP14, SSH1, SMCR8, TSSK5P, KCTD10, TFE3, MYOF,
UBE2Z, MAP1LC3B, SH2B2, MAP4, LTBP2, ATP2A2, NID1, TRAPPC10, DVL3, TEX261, MMP2, SLC9A8, EXT1, GPR107, OLFML2A, LDB1, ZFYVE1, ASAP1, RP5-878I13.2, AFAP1, TIMP2, AHRR, CAPN2, GNB1, SIK2,
ARHGAP23, ERGIC1, UBE2R2, DIP2C, KMT2D, TBC1D20, CAMSAP1, CEMIP, SLC35E1P1, KLHL29, FAM219A, WNK1, ZNF592, GPNMB, ITGA11, MPZL1, RP11-438J1.1, VCL, VAT1L, ARNT, UBAP1, SEC24D, ACVR1, FRMD6, TMEM127,
ANKRD13A, TRIM8, PTPRS, BACE1, KCTD7, MSN, VAX2, AC000078.5, DKK3, EDEM1, STK38, TBC1D3P5, DAZAP2, AC012065.5, ATP2B4, PCDHGB7, FOSL2, ELMO2, LASP1, SHC1, TPP1, GNA12, SPARC, KLF17P2, HGSNAT,
MAU2, GAB2, C1orf198, ST6GALNAC4P1, ANKRD52, COL6A1, NCSTN, XPO7, BDKRB2, PTPRM, CTIF, MTX1LP, KIF26B, EIF4EBP2, ECE1, TLR9, CTD-2228K2.1, TGOLN2, FILIP1L, GIT2, DAG1, RP11-195F19.29, RAB5B, ABL1, SLC16A2,
CDH13, SEC31A, PTPN21, HSD17B1P1, COL4A2, SLC41A1, APPL2, AC093162.5, AREL1, PCDHGA12, DRAM1, ZC3H7B, SYPL2, ZCCHC14, NID2, TENT4A, TNFRSF10B, GPR176, CYP2F2P, RGP1, FBXO10, SRCAP, GTPBP2, ADGRA2, RP11-563H6.1,
RP4-614C10.1, MTND4P14, ARHGEF2, AC009336.19, EPS8, ARHGEF17, ACLY, FBLN5, GATAD2B, CORO1C, FOXJ2, ANTXR2, SPOCK1, PXK, TPM4, ZFP36L1, RP11-730A19.9, CYTH3, DPYSL2, VAMP3, CALCOCO1, FARP1, CPSF7, PCDHGA3, EP400,
TRANK1, SERINC4, TTYH3, DUSP3, TEAD1, HOXD10, RAB7A, PRNP, SNAI2, CACNA1C, FADS2, BRPF3, PCDHGB2, KIF13A, INSYN2B, UBE4B, SLC2A10, PATL1, F2R, RTN4, SULF1, SIN3A, LAMB1, RP11-72M10.4, AC008522.1,
VEGFA, LOX, PCDHGB1, ZDHHC5, PID1, CTTN, PCDHGA11, GLI2, UBAP2L, MAML1, ANTXR1, TEKTIP1, TNS3, ELL2, GLI3, CRTAP, CLSTN1, TCAF1P1, MBTPS1, RBM33, MFAP4, WLS, CNTNAP1, IGF2R, FBXL7,
ZDHHC3, MXRA5, GANAB, TRIO, CITED2, SPRED2, SLC9A1, COL5A1, ADD1, UBE2H, KRTAP1-5, MAP4K4, RASA3, PEAR1, TAB2, PDGFRB, SLC12A4, RAI1, UBE2Q1, MTSS2, CUX1, DDB1, OCRL, C17orf100, WBP1L,
AOC2, ULK1, CSRNP2, TMEM248, AC006449.1, AC006449.2, MRC2, TNFAIP1, AXL, TFG, SYNJ2, SH3D19, ABCC1, GS1-184P14.2, SKI, CRTC3, IP6K1, TGFBI, PIP5K1C, CREB3L2, KB-1572G7.5, HLA-U, DOCK1, CLMP, UBQLN2
